Organism: Drosophila melanogaster
Source: FlyBase phenotype annotations (phenotypic class, or the anatomical structure affected)

Genes whose perturbation gives this phenotype (22):
- Mlc2 (Myosin light chain 2): Mlc2<E38> PMID:1469046
- Pink1 (PTEN-induced putative kinase 1): Pink1<B9> PMID:37931419; Pink1<B9> PMID:37440574; Pink1<5> PMID:37440574
- PheRS-m (Phenylalanyl-tRNA synthetase, mitochondrial): PheRS-m<C19X> (adult stage) PMID:36205831; PheRS-m<D127Y> (adult stage) PMID:36205831
- ifm(2)RU8: ifm(2)RU8<1> PMID:10471711
- ifm(2)RU7: ifm(2)RU7<1> PMID:10471711
- park (parkin): park<Δ21> PMID:15073152; park<25> PMID:37440574; park<1> PMID:37440574
- wupA (wings up A): wupA<hdp-3> PMID:15075240; wupA<hdp-2> PMID:11359941
- sls (sallimus): sls<Ket-14> PMID:10629221; sls<Ket-5> PMID:10629221
- Taz (Tafazzin): Taz<Δ761> PMID:16855048; Taz<Δ888> PMID:16855048; Taz<Δ883> PMID:16855048
- Amph (Amphiphysin): Amph<26> PMID:11711432
- DAAM (Dishevelled Associated Activator of Morphogenesis): DAAM<Ex68> (adult stage) PMID:38198522
- tmod (tropomodulin): tmod<hs.PDL> PMID:11739412
- ifm(2)RU6: ifm(2)RU6<1> PMID:10471711
- Creld (Cysteine rich with EGF like domains): Creld<Δ51> (adult stage) PMID:35867795
- Act88F (Actin 88F): Act88F<6> PMID:9880332; Act88F<6> PMID:11134077; Act88F<5> PMID:16453625; 1 more
- Chsy (Chondroitin sulfate synthase): Chsy<2> PMID:37694610
- Chchd2 (Coiled-coil-helix-coiled-coil-helix domain containing 2): Chchd2<null> (adult stage) PMID:39131911
- CG10948 (uncharacterized protein): anw<1> (adult stage) PMID:41002027
- ifm(2)RU5: ifm(2)RU5<1> PMID:10471711; ifm(2)RU5<2> PMID:10471711
- fln (flightin): fln<0> PMID:11134077; fln<0>
- Mhc (Myosin heavy chain): Mhc<R21-1.Act88F> PMID:10202143; Mhc<10> PMID:10202143; Mhc<R57-24.Act88F> PMID:10202143; 4 more
- CG32121 (uncharacterized protein): tono<2> (adult stage) PMID:39163855; tono<1> (adult stage) PMID:39163855; tono<2> (P-stage) PMID:39163855; 1 more

Further genes annotated to more specific terms (103):
Pkcdelta, Lsd-2, fliI, cher, vtw, ewg, ifm(2)RS1, Flutter, dpp, Scgdelta, CanB2, ifm(2)RS12, Swg, ifm(2)RU4, para, Zasp66, Ubc87F, Mul1, Mef2, Sply, Sh, ifm(2)RS3, clu, br, Mp,
porin, ifm(2)RS11, Smn, ifm(2)RS4, Zasp67, Strn-Mlck, myd, vg, fldA, sgll, sr, ebd2, drpr, HDAC6, ifm(2)RU536, stnA, mys, hpo, amx, slo, wap, Fhos, Cf2, comt, ifm(2)RS10,
Obsc, sei, VAChT, flw, Lsd-1, mib2, N, ifm(2)RS5, pigs, ben, SERCA, sd, Dg, Sod1, cac, cv, YME1L, twi, ifm(2)RS13, ifm(2)RS9, Sirt1, dao, Ubx, mir-34, up,
ebd1, Zasp52, ifm(2)RU3, bru1, ifm(2)RU664, shakB, ifm(2)RU486, ifm(2)RS14, nAChRalpha6, Ndg, ifm(2)RS2, rho-7, Wnt2, ush, ref(2)P, Brkd, ap, stmA, Atpalpha, Spg7, mir-980, rumi, ifm(2)RS6, Actn, Opa1,
Tm2, ChAT, Dys

Phenotype: indirect flight muscle
Muscle involved in flight that is not directly attached to the wing base. It derives from an indirect flight muscle precursor cell of the wing disc (Sudarsan et al., 2001).
Identifier: FBbt:00058882
Synonyms: fibrillar muscle; IFM
Parent terms: is a flight muscle
Child terms with annotated genes: indirect flight muscle cell (117); flight power muscle (55); tergopleural muscle (2); mesothoracic tergotrochanter muscle (22)
